External side of plasma membrane
Homo sapiens, Enrichr library Jensen COMPARTMENTS

Set type: proteins located in a subcellular compartment
Resource: http://compartments.jensenlab.org/

Genes (212):
EFNA5, CD4, SELL, S1PR1, FLT3LG, TRPM8, BMPR1A, FCGR3A, CCR1, CUBN, PLG, NLGN1, AQP4, FGG, BCAM, FGF8, FCN1, KLRK1, ANPEP, IL6, CD226, VTCN1, CD274, NRCAM, IL2RG,
CDH13, KCNJ3, IL6ST, GP1BA, PKHD1, ANXA5, LILRB1, RTN4RL1, CXCL10, TF, PDPN, HYAL2, CXCR5, FGA, F10, CHRNB2, IL33R, STAB2, CD276, TGFBR3, P2RX7, TNFRSF9, GGT5, ADGRA3, B2M,
B4GALT1, SDC1, SCNN1B, TMC1, IL2RB, CD9, TLR4, ATP6AP2, GGT1, SLC2A4, CD200R1, ITGA1, IL13, LAMP1, CDH5, CD86, ALCAM, CD19, FOLR1, CXCL9, UMODL1, KCNJ5, TMEM123, CD8B, CD244,
IL12RB1, CCR4, CLCN3, CD5, CTSV, IGLL5, ITGA6, NCAM1, ASTN1, ITGA5, SCUBE1, PCSK9, ADA, THBS1, CCR7, PLET1, ENOX2, GSR, KIT, RTN4RL2, MUC17, SCNN1G, GGT6, P2RY12, ICOS,
CD3E, TGFBR2, CD59, MFGE8, ADGRE1, CD200R1L, GPIHBP1, CD33, ANXA1, FCER1A, FCER2, GLRA1, ITGB1, TRPV1, TNF, CXCL12, SERPINA5, IGLL1, ANTXR2, SPA17, CD36, CA4, CTLA4, SELP, TNFRSF13C,
SHPK, TAS2R16, CD40LG, IL31RA, IL12RB2, MAP3K5, ABCG1, CEACAM5, NRG1, CXCR3, IL2RA, TFRC, CD2, FCER1G, CALR, CD83, GGTLC2, LAG3, KLRD1, MS4A1, FCRL6, ITGA2, SEMA7A, SLC22A11, ITGA2B,
PDCD1, FOLR2, FAS, CD14, F3, CD8A, GGTLC3, ACE, CCR5, HEG1, HLA-DRB1, CD79B, MCAM, MS4A2, HFE, GGT2P, ADAM9, SPAM1, VCAM1, P4HB, ABCA1, FGB, ENPEP, GGTLC1, IL7R,
CD80, SPN, AMOT, LDLR, IL4, IL17A, TNFRSF14, CD28, THY1, ITGAE, TFR2, DNAI2, CD27, SLAMF1, ICAM1, IFNG, ITGA3, CD40, ITGB6, CD79A, GGT7, ENG, GPC4, CD69, EPHA5,
CD34, PTPRC, SERPINE2, ANTXR1, CHRNA4, TNFRSF11A, CD74, GFRA3, CLPTM1, ECE1, TNFRSF13B, FASLG
